Kinase: CSNK1A1 (casein kinase 1 alpha 1)
Species: Homo sapiens
Database: KEA3, ARCHS4.coexp library
Content: genes co-expressed with the kinase across public RNA-seq samples

Co-expressed genes (300):
ACOXL, ADAM10, ADNP, AEBP2, AKAIN1, ANKRD10, ANKRD40, ANO5, ANP32E, ANXA2, ARF6, ARHGAP1, ARID2, ARID5B, ARL1, ARRDC3, ATG12, ATL3, ATRX, AXL, BAG4, BARD1, BCL10, BET1, BMS1P16,
BRAFP1, BROX, BZW1, CACNB2, CACUL1, CALM2, CAMK2D, CAPZA1, CARMIL1, CASP2, CBR4, CCNC, CD59, CDC42BPA, CDCP1, CHGB, CHP1, CLOCK, CNEP1R1, CNOT9, COMMD10, COPB1, CPNE8, CSTF1, CTTN,
CXADR, CYP51A1, DAAM1, DCAF13, DCUN1D1, DCUN1D4, DDAH1, DERL2, DNAJA2, DNAJC16, DNAJC24, DNAJC3, DOCK5, DPYSL2, DSTN, EAF1, EEA1, EEF1AKMT3, EFNA5, EGR1, EIF1AD, EIF2S1, EIF2S3, EIF4E, EIF4EP1,
EIF5A2, ELL2, ELOVL6, ENAH, ERGIC2, ERO1A, ETNK1, EXOSC6, EYA3, F3, FAM114A1, FAM117B, FAM171B, FAM234B, FAM76A, FAP, FICD, FKBP9, FNIP1, GAN, GCG, GCNT4, GNAI3, GOLIM4, GOLT1B,
GPR22, GTF2E1, HNRNPH1, IAH1, IBTK, IER3IP1, ING3, INO80D, IQCF3, IRF2BP2, JKAMP, KIAA1217, KLHL28, KPNA6, LARP4B, LCLAT1, LCOR, LIMCH1, LIN7C, LNPK, LSM12, LYSMD1, MAK16, MAPK1IP1L, MARCHF6,
MARCKS, MCOLN3, MIER1, MIMS1, MOB1B, MORF4L1, MORF4L2, MRPL42, MTPAP, N4BP2L2, NAA15, NAA20, NECTIN4, NHSL1, NT5DC3, NUDT19, OCLN, OPN1SW, OSTC, PAFAH1B2, PAK1IP1, PALS2, PAPOLA, PARD6B, PCMTD1,
PCMTD2, PCNP, PDS5B, PER2, PFKFB2, PGGT1B, PGM3, PHACTR2, PNPO, POGLUT1, PPP1CB, PPP6R3, PRDX3, PRELID3B, PRPF39, PRXL2C, PSMA3, PSMB5, PSMD12, PTBP2, PTEN, R3HDM2, RAB21, RAB22A, RAB33B,
RAB3B, RAB3D, RAET1K, RANBP17, RAP1GDS1, RAP2B, RAP2C, RBBP4, RBBP5, RC3H1, RDX, REEP3, RGPD5, RIN2, RNF217, RO60, RRAGD, RRP15, RWDD2B, SAMD12, SAMD8, SAR1A, SAR1B, SAT1, SBNO1,
SCG5, SCGN, SDHD, SEC22B, SEC31A, SENP5, SERINC5, SET, SGCE, SGPL1, SKA2, SKIL, SKP1, SLC30A7, SLC30A8, SLC35F2, SLC39A11, SLC39A9, SLC41A2, SLX4IP, SMAD2, SMU1, SNX24, SOX4, SPCS1,
SRGAP2B, SRGAP2C, SRP9, SRPRB, SRSF3, SRSF6, SSR1, SSR3, STRN3, STT3A, SUGT1, SUMO1, SYNC, SYNJ2BP, SYT14, TBC1D24, TBL1XR1, TCF23, TENT5A, THAP5, THRAP3, THUMPD1, TIAL1, TLK1, TM4SF4,
TMED4, TMEM126B, TMEM167A, TMEM170A, TMEM209, TMEM263, TMEM33, TMEM41B, TMTC3, TMX1, TOB1, TOM1L1, TOR1AIP2, TP53BP1, TRA2A, TRAPPC2, TRIM59, TRIP11, TSPYL1, TTR, TUFT1, TULP4, TVP23B, TXLNA, UBA6,
UBE2B, UBE2G1, UBE2V2, UBE4A, UGCG, ULBP1, USP22, USP31, VMA21, VSIG10, WSB2, WTAP, XRRA1, YWHAZ, ZDHHC2, ZFX, ZNF121, ZNF252P, ZNF284, ZNF286A, ZNF451, ZNF518B, ZNF662, ZNG1A, ZNG1E
